Gene set: GOBP_NEGATIVE_REGULATION_OF_CELLULAR_RESPIRATION
Species: Homo sapiens
Database: MSigDB 2026.2.Hs, GO biological process
Description: negative regulation of cellular respiration
Exact source: GO:1901856

Members (11):
COXFA4L2, MLXIPL, TRAP1, SNCA, MIR210, ETFRF1, PPIF, ACTN3, RHOA, TNF, MLDHR
